Organism: Homo sapiens
Source: miEAA, NPInter mature

microRNAs (4):
hsa-miR-22-3p, hsa-miR-6893-3p, hsa-miR-370-3p, hsa-miR-668-3p

microRNA set: NONHSAG043431
